Organism: Danio rerio
Source: singleCellBase
Tissue: Olfactory bulb

Markers, PMID 32379366 (5):
bglap, col10a1a, phex, sp7, spp1

Cell type: Ob, Olfactory bulb
Papers: Fgfr3 Is a Positive Regulator of Osteoblast Expansion and Differentiation During Zebrafish Skull Vault Development
